# asexual reproduction

Organism: Dictyostelium discoideum
Source: Gene Ontology annotations
Aspect: biological process
Evidence codes: IEA electronic annotation; IEP expression pattern; IGI genetic interaction; IMP mutant phenotype

A type of reproduction in which new individuals are produced from a single organism, either from an unfertilized egg or from a single cell or group of cells.

Genes annotated directly (58):
- DDB_G0283439 (equilibrative nucleoside transporter family protein): acts upstream of or within, IGI with DDB_G0281515, DDB_G0281513 (has input decanoic acid) PMID:39207736
- DDB_G0284167 (RNA recognition motif-containing protein RRM): acts upstream of or within, IMP PMID:41332277
- DDB_G0282861 (hypothetical protein): acts upstream of or within, IMP PMID:39753197 | involved in, IEA
- nhe1 (Na-H exchanger): acts upstream of or within, IMP PMID:40462516
- hcpA (HP1-like protein): acts upstream of or within, IMP PMID:16524908
- H3c (histone H3): involved in, IGI with H3b PMID:22600736
- phlp2 (phosducin-like protein): acts upstream of or within, IMP PMID:14517243
- DDB_G0282853 (hypothetical protein): acts upstream of or within, IMP PMID:32850852 | involved in, IEA
- erkA (ERK subfamily protein kinase): acts upstream of or within, IMP PMID:7935416
- phg1a (TM9 protein A): acts upstream of or within, IMP PMID:12857872
- amtA (ammonium transporter): acts upstream of or within, IMP PMID:16835443
- pykA (pyridoxal kinase): acts upstream of or within, IMP PMID:10930737
- ndkC-2 (NDP kinase): acts upstream of or within, IMP PMID:21991393
- CSN5 (COP9 signalosome complex subunit 5): acts upstream of or within, IMP PMID:16781008
- DDB_G0293544 (centrosomal protein 248 kDa): acts upstream of or within, IMP PMID:19692569
- H3b (histone H3): involved in, IGI with H3c PMID:22600736
- cdk5 (CDK family protein kinase): acts upstream of or within, IMP PMID:12074548
- gxcT (C2H2-type zinc finger-containing protein): acts upstream of or within, IMP PMID:24248334
- DDB_G0281513 (equilibrative nucleoside transporter family protein): acts upstream of or within, IGI with DDB_G0283439, DDB_G0281515 (has input decanoic acid) PMID:39207736
- Dd5P4 (RhoGAP domain-containing protein): acts upstream of or within, IMP PMID:17343681 | involved in, IMP PMID:12464622
- eppA (Erk2-dependent phosphoprotein): acts upstream of or within, IMP PMID:16835457
- dio3 (thyroxine 5'-deiodinase): acts upstream of or within, IMP PMID:25446527
- gefX (LISK family protein kinase): acts upstream of or within, IMP PMID:39746985
- pikA (phosphatidylinositol-4,5-diphosphate 3-kinase): acts upstream of or within, IMP PMID:23843627
- rasC (Ras GTPase): acts upstream of or within, IGI with rasG PMID:18180289
- pikF (phosphatidylinositol 3-kinase): acts upstream of or within, IMP PMID:23843627
- phg1b (TM9 protein B): acts upstream of or within, IMP PMID:12857872
- racE (Rho GTPase): acts upstream of or within, IMP PMID:24248334
- DDB_G0290509 (centrosomal protein 55 kDa): acts upstream of or within, IMP PMID:22744750
- nae1 (NEDD8-activating enzyme E1 regulatory subunit): acts upstream of or within, IMP PMID:33807046
- vmp1 (TMEM49 family protein): acts upstream of or within, IMP PMID:18550798
- impA (FKBP-type peptidylprolyl cis-trans isomerase): acts upstream of or within, IEP PMID:16087752
- dnmA (DNA -methyltransferase): acts upstream of or within, IMP PMID:40611661
- ndkC-1 (NDP kinase): acts upstream of or within, IMP PMID:21991393
- DDB_G0277075 (hypothetical protein): acts upstream of or within, IMP PMID:21193547
- gemA (Ras-related GTPase): acts upstream of or within, IMP PMID:21131095
- casK (CK2 family protein kinase): acts upstream of, IMP PMID:1448100
- hspA (chaperonin 60): acts upstream of or within, IMP PMID:17725968
- DAip1 (WD40 repeat-containing protein): acts upstream of or within, IMP PMID:10427097
- tpp1 (peptidase S8 and S53 domain-containing protein): acts upstream of or within, IMP PMID:31100984
- DG1106 (Kelch repeat-containing protein): acts upstream of or within, IMP PMID:20670432
- dscA-1 (discoidin I, A chain): acts upstream of or within, IMP PMID:36165849
- adrm1-1 (adhesion regulating molecule family protein): involved in, IMP PMID:16987957
- vatP (vacuolar ATPase proteolipid subunit): acts upstream of or within, IMP PMID:8838672
- DDB_G0293012 (CHR group protein): acts upstream of or within, IMP PMID:24301467
- DDB_G0288027 (hypothetical protein): acts upstream of or within, IMP PMID:23998118
- rasG (Ras GTPase): acts upstream of or within, IMP PMID:10906762; IGI with rasC PMID:18180289
- DDB_G0281515 (equilibrative nucleoside transporter family protein): acts upstream of or within, IGI with DDB_G0283439, DDB_G0281513 (has input decanoic acid) PMID:39207736
- adrm1-2 (adhesion regulating molecule family protein): involved in, IMP PMID:16987957
- atg9 (autophagy protein 9): acts upstream of or within, IMP PMID:20070309
- DDB_G0272192 (hypothetical protein): acts upstream of or within, IMP PMID:35756993
- snfA (AMP-activated protein kinase alpha subunit): acts upstream of or within, IMP PMID:17332500
- cshA (citrate synthase): acts upstream of or within, IMP PMID:15225305
- pikB (phosphatidylinositol-4,5-diphosphate 3-kinase): acts upstream of or within, IMP PMID:23843627
- pah (phenylalanine 4-monooxygenase): acts upstream of or within, IMP PMID:23017206
- allC (allantoate amidinohydrolase): acts upstream of or within, IMP PMID:22869547
- dscA-2 (discoidin I, A chain): acts upstream of or within, IMP PMID:36165849
- tirA (Toll-Interleukin receptor domain-containing protein): acts upstream of or within, IMP PMID:17673666

Identifier: GO:0019954
Parent terms: is a reproductive process
